GO term: mitochondrial outer membrane translocase complex
Species: Schizosaccharomyces pombe
Database: Gene Ontology annotations
Description: A large complex of the mitochondrial outer membrane that mediates transport of proteins into all mitochondrial compartments.
Identifier: GO:0005742
Synonyms: mitochondrion outer membrane translocase complex
Parent terms: is a outer mitochondrial membrane protein complex
Child terms with annotated genes: SAM complex (4); TOM complex (4)
Aspect: cellular component
Evidence codes: IBA biological aspect of ancestor; IEA electronic annotation

Genes annotated directly (5):
- tom20 (TOM complex subunit Tom20): part of, IEA; IBA
- tom22 (TOM complex subunit Tom22): part of, IEA; IBA
- tom40 (TOM complex subunit Tom40): part of, IBA
- tom5 (TOM complex subunit Tom5): part of, IBA
- tom7 (mitochondrial TOM complex subunit Tom7): part of, IEA

Further genes annotated to more specific terms (4):
- sam50 (sorting and assembly machinery complex subunit Sam50)
- mdm10 (Mdm10/Mdm12/Mmm1 complex subunit Mdm10)
- mtx2 (metaxin 1)
- mtx1 (metaxin 1)
